Organism: Drosophila melanogaster
Source: Alliance of Genome Resources disease annotations
Evidence codes: IEA electronic annotation

Associated genes (1):
- Surf1 (Surfeit 1): implicated via orthology, IEA based on SURF1 (Hsa)

Disease: Charcot-Marie-Tooth disease type 4K
A Charcot-Marie-Tooth disease type 4 that has material basis in homozygous or compound heterozygous mutation in the SURF1 gene on chromosome 9q34.
Identifier: DOID:0110187
Synonyms: autosomal recessive Charcot-Marie-Tooth disease type 4K; CHARCOT-MARIE-TOOTH DISEASE, DEMYELINATING, AUTOSOMAL RECESSIVE, TYPE 4K; Charcot-Marie-Tooth disease, demyelinating, type 4K; CHARCOT-MARIE-TOOTH NEUROPATHY, DEMYELINATING, AUTOSOMAL RECESSIVE, TYPE 4K; CMT4K; SURF1-related Charcot-Marie-Tooth disease type 4
Parent terms: is a Charcot-Marie-Tooth disease type 4; is a autosomal recessive disease
